Gene list: mirna155
Species: Homo sapiens
Database: Harmonizome dataset GeneRIF Biological Term Annotations
Set type: biological term
Association: gene-biological term associations from literature-supported statements describing functions of genes
Measurement: association by literature curation

Genes (7):
MIR146A MIR155 MIR196B MIR200A MIR221 MIR222 STK11
